Organism: Homo sapiens
Source: Harmonizome dataset GO Biological Process Annotations 2025
Set type: biological process
Association: gene-biological process associations from curated gene annotations
Measurement: association by literature curation

Genes (21):
- C14orf39 (chromosome 14 open reading frame 39)
- FMN2 (formin 2)
- HORMAD1 (HORMA domain containing 1)
- IHO1 (interactor of HORMAD1 1)
- KAT8 (lysine acetyltransferase 8)
- KMT2D (lysine methyltransferase 2D)
- LSM14B (LSM family member 14B)
- MARF1 (meiosis regulator and mRNA stability factor 1)
- MDK (midkine)
- MEI4 (meiotic double-stranded break formation protein 4)
- MEIOSIN (meiosis initiator)
- METTL3 (methyltransferase 3, N6-adenosine-methyltransferase complex catalytic subunit)
- NANOS1 (nanos C2HC-type zinc finger 1)
- NANOS2 (nanos C2HC-type zinc finger 2)
- NANOS3 (nanos C2HC-type zinc finger 3)
- PIWIL2 (piwi like RNA-mediated gene silencing 2)
- PTN (pleiotrophin)
- RBM46 (RNA binding motif protein 46)
- REC114 (REC114 meiotic recombination protein)
- STRA8 (stimulated by retinoic acid 8)
- TRIP13 (thyroid hormone receptor interactor 13)

Gene set: oogenesis
The complete process of formation and maturation of an ovum or female gamete from a primordial female germ cell. Examples of this process are found in Mus musculus and Drosophila melanogaster. (Gene Ontology, GO_0048477)
Link: http://amigo.geneontology.org/amigo/term/GO:0048477
